hippocampus development
Canis lupus familiaris, Gene Ontology annotations

The progression of the hippocampus over time from its initial formation until its mature state.

Identifier: GO:0021766
Synonyms: hippocampal formation development
Parent terms: is a animal gross anatomical part developmental process; part of pallium development; part of limbic system development
Child terms with annotated genes: dentate gyrus development (1)
Aspect: biological process
Evidence codes: IEA electronic annotation; ISS sequence or structural similarity

Genes annotated directly (1):
- SCT (secretin): involved in, IEA; ISS

Genes annotated directly: involved in, IEA (6):
- OGDH (oxoglutarate dehydrogenase)
- KIF14 (kinesin family member 14)
- GSK3B (glycogen synthase kinase 3 beta)
- KCNA1 (potassium voltage-gated channel subfamily A member 1)
- SEMA6B (semaphorin 6B)
- UQCRQ (ubiquinol-cytochrome c reductase complex III subunit VII)

Further genes annotated to more specific terms (1):
- PROX1 (prospero homeobox 1)
